Organism: Homo sapiens
Source: ChEA3 tissue library, all tissues
Content: genes co-expressed with the factor in samples of this tissue

Co-expressed genes (300):
AC079741.2, COX5AP2, MAPK8IP3, SBF1, SH2B1, CIC, TMEM259, BTBD2, TLE5, TNK2, KMT2B, MAP3K10, CAMTA2, ANAPC2, MXD4, LENG8, PPP1R12C, D2HGDH, MIB2, ACAP3, PKD1, ATN1, FBRSL1, HDAC10, SNRNP70,
TOM1L2, ZNF865, MAN2C1, SGSM2, RP11-262M14.2, FHIP2B, SH3GLB2, TNRC18, TUBGCP6, GIT1, CRTC1, ATP6V0C, DGKZ, SCAF1, LMF2, EPN1, CLCN7, TAOK2, PKD1P1, REXO1, PTOV1, HEMK1, LRRC55, ABHD17A, MINK1,
PACS1, MLLT6, GAK, ZNF316, PIP5K1C, MGRN1, RAB40C, PRR12, SIN3B, RP11-958N24.1, FBRS, EML3, ARHGEF1, SUN2, SYMPK, LRP3, WDTC1, LTBP3, ZMIZ2, NPDC1, USF2, MROH1, ZFPM1, TYK2, KIFC2,
ULK1, INTS1, ZSWIM8, CDK10, ZNF358, NPEPL1, MAP7D1, PACS2, KLC2, TAF1C, GDI1, ZFTRAF1, ZC3H7B, NISCH, RNF187, SLC38A10, MAPK11, LMTK3, ZDHHC8, TECPR1, GPC1, RALGDS, MBD3, THRA, TBC1D17,
ATP13A2, ABCA2, NCOR2, BRF1, MAP2K7, STMN3, FBXO44, PNPLA6, DNAJB2, HIP1R, CTBP1, RAB11FIP3, CAPN15, NOXA1, RPSAP20, HDAC5, ARL8A, OGFR, CSNK1G2, TSC2, PLCH2, DENND4B, TCEAL3, NPIPA1, CD81,
PLEKHM2, STK11, PTPN23, PITPNM1, CLSTN3, MRI1, PPP1R9B, CLASRP, DUSP8, EVL, DGKQ, GLI4, MOB2, MLLT1, TMEM94, CEP170B, SCRIB, RING1, SCRN2, ARHGAP4, RHOT2, PFKL, RAI1, NOP53, WDR81,
ENGASE, PLXNA3, ZBTB4, NLRP1, AGAP3, ATG2A, RFNG, CACTIN, RIPOR1, SPOCK2, ITPK1, AC018755.16, MNT, IQSEC1, DGKD, PKN1, CUL9, RXRB, BRAT1, KDM2A, PLPPR2, LRCH4, PRR18, MAP3K11, CHD3,
CC2D1A, SLC22A17, CPEB2, DVL1, DNM2, NCKAP5L, CTC-479C5.11, ARFGAP1, MAU2, AC138969.4, GLUD1P2, NEURL4, UBALD2, LZTR1, GNB2, TNPO2, INPPL1, PIGQ, AC255361.1, KDM4B, MAFK, MEGF8, BCL9L, ZNF276, C11orf68,
NRBP2, MAN2B2, ZBTB22, CDIPT, SLC12A9, TTLL3, ITPKB, FAM193B, PPP6R2, SF1, MEF2D, IDUA, POLRMT, RAB11B, RTEL1-TNFRSF6B, SLC35E2B, GSK3A, ATXN2L, CIRBP, CSNK1D, RP11-514P8.6, OSBPL5, PPP6R1, HCN2, XAB2,
MAP1S, ZNF672, PER1, ZER1, ANKRD11, PPP2R5B, TBC1D10B, BRSK1, MPRIP, SGSM3, SLC27A1, GTPBP6, AP5Z1, TNS2, SCAMP4, INF2, PILRB, PLEKHG5, NACC2, HDAC7, TMEM129, RP11-227H15.7, GRK2, PNPLA7, SKI,
TEF, CENPB, SLC25A22, DPP7, SSBP4, MED25, DUS1L, SBNO2, TMEM63A, PI4KA, DMPK, TRABD, TMC8, ARHGEF4, JMJD7-PLA2G4B, LEMD2, CTIF, SMARCD3, TEPSIN, SF3A2, SDF4, METRN, NDOR1, ZNF598, ADAMTS10,
ASPNAT, WBP2, EME2, CPSF1, MTSS2, MAPK8IP2, FBXO41, HSF4, GGT7, ZNF580, DTX3, MZF1, FAAP100, ULK3, TELO2, WASH6P, RUSF1, MRNIP, ERF, YPEL3, WIZ, PRRC2B, INO80E, TSC22D4, IRF3

Transcription factor: FLYWCH1 (FLYWCH-type zinc finger 1)
